Transcription factor: HOXC13 (homeobox C13)
Organism: Homo sapiens
Source: ChEA3, GTEx co-expression library
Content: the 300 genes whose expression follows the factor's most closely across GTEx samples

Co-expressed genes (300):
KRT35, PSORS1C2, DLX4, KRT73, KRT75, KRT32, KRT36, LY6G6D, KRT28, KRTAP11-1, KRT27, DLX3, KRT82, PRR9, S100A3, NEU2, KRT71, KRT31, KRT33A, DNASE1L2, SP6, KRT85, CALHM4, KRT25, KRT39,
GPRC5D, KRT33B, DSG4, KRT83, KRT81, TGM6, KRT34, KRT86, KRTAP2-2, KRTAP1-1, KRT87P, VSIG8, KRTAP2-3, KRT26, KRTAP2-1, KRTAP1-4, KRTAP3-3, KRTAP1-3, HOXC13-AS, LYG2, KRTAP2-4, KRT74, LRRC15, FOXN1, TCHH,
FABP9, ASCL4, ACTBL2, KRTAP3-2, KRTAP9-3, HEPHL1, KRTAP4-4, KRTAP4-11, KRTAP4-2, IL38, KRTAP4-3, PLA2G2F, LINC00868, MT4, KRTAP4-8, MSX2, KRTAP13-2, KRTAP4-5, KRTAP9-8, KRTAP26-1, KRTAP9-4, KRTAP19-1, KRTAP17-1, KRTAP4-9, BPIFC,
KRTAP3-1, KRTAP10-10, KRTAP8-1, KRTAP1-5, ARSH, KRTAP10-9, KRTAP4-7, KRTAP4-1, EDDM13, KRT72, KRT38, KRTAP13-1, PLA2G2E, KRTAP10-6, KRTAP12-1, LINC00640, KRTAP10-5, GSDMA, KRTAP9-9, DAPL1, KRTAP10-2, KRTAP12-2, KRT80, KRTAP4-12, KRTAP19-5,
KRTAP19-3, TMEM45A, CST6, KRTAP10-3, HR, LINC00504, KRTAP10-12, EFNA3, NKPD1, KRTAP10-11, RNF39, KRT37, KCNK7, TYR, TINCR, TFAP2A, LGALS7, LY6G6C, KRTAP4-6, TCHHL1, BLMH, KRTAP10-8, DMKN, ABCA12, MLANA,
KRTAP19-4, KRTAP10-4, FGF22, TUFT1, CPA4, KLC3, THEM5, LIPM, SDR9C7, DEGS1, KRTDAP, PNLIPRP3, KRT40, PKP1, RDH12, KRTAP10-1, LYPD6B, GATA3, SERPINB5, KLK5, CALML5, XKRX, CTNNBIP1, TRPM1, LYPD5,
TLCD3A, SACK1G, ACER1, NIPAL4, PERP, DSG1, WFDC5, OTOP1, TGM5, POU2F3, KRTAP16-1, NXPH4, DSC1, SERPINA12, KRTAP24-1, GAN, CLDN1, HS3ST6, ALOXE3, DSC3, IFFO2, TMPRSS13, ASPRV1, GJB4, KLK7,
KRTAP5-5, SLC39A2, KRTAP23-1, LINC02247, GJB3, BICD2, KRT1, CDSN, SBSN, PSAPL1, KRT14, KRTAP9-7, KRT10, RNF227, TRPV3, EPHB3, KRTAP29-1, ADGRF2P, ZNF750, PLA2G4E, CASP14, AADACL2, ALOX12B, KRTAP5-3, POF1B,
KRTAP12-3, OTUB2, DLX5, DSP, SPTLC3, COL17A1, SERPINB7, CTSV, KRTAP5-4, PLA2G4F, PARD6G, CASZ1, NECTIN4, KRTAP9-2, KPLCE, ADGRF4, LORICRIN, SACK1C, CYP4F22, LIPK, ETV3, PPP1R13L, EFNA4, ANKRD35, JUP,
SDR42E1, IGFL2, CWH43, CAPNS2, GPNMB, WNT3, SRMS, CARD18, TP63, SPPL3, KRT17, SDC1, FAM110A, KPRP, ARHGEF19, VANGL2, TFAP2C, UNC93A, KRT73-AS1, CA6, CLEC2A, BNIPL, SPTSSB, TRIM29, IGFL3,
XG, ATP6V1C2, LGALSL, KRT23, ACVR2A, KRT77, IL20RA, ELOVL4, CAMSAP3, IDE, EFNA5, KRTAP5-7, EXPH5, IL37, HOXC12, AHNAK2, IL17RE, KRTAP5-8, DLX2, TET3, LCE2B, RORA, EGFR, ACAD9, TREX2,
LCE1C, TRIM35, IRF6, PLA2G4E-AS1, KRTAP5-10, EPHX3, FLG2, FLG, CARD14, KLF4, IL36RN, FRMPD1, CERS3, TNS4, IL20RB, CDHR1, LCE1A, SACK1B, NLRP10, ABHD12B, DEGS2, PNPLA1, LCE6A, CENPP, LCE1B
